Relations of Homo sapiens RNA5SP115 in curated interaction databases, through Pathway Commons

RNA5SP115 interacts with RIGI (BioGRID) [PMID 32513696].